Set: INDIRUBIN-3'-MONOXIME
Species: Homo sapiens
Database: Harmonizome dataset DGIdb Drug Targets 2026
Link: https://dgidb.org/results?searchType=drug&searchTerms=INDIRUBIN-3'-MONOXIME
Set type: drug
Association: protein-drug associations by data aggregation and curation
Measurement: association by data aggregation

Genes (18):
ARSA, PKM, GSK3B, MPHOSPH8, SMN2, SMN1, NPC1, HTT, CBX1, MAPK1, ATXN2, MAPT, TP53, CYP2C19, CYP1A2, CYP2D6, EHMT2, CYP3A4
